Set: asah1
Organism: Homo sapiens
Source: Harmonizome dataset GeneRIF Biological Term Annotations
Set type: biological term
Association: gene-biological term associations from literature-supported statements describing functions of genes
Measurement: association by literature curation
N-acylsphingosine amidohydrolase (acid ceramidase) 1. This gene encodes a heterodimeric protein consisting of a nonglycosylated alpha subunit and a glycosylated beta subunit that is cleaved to the mature enzyme posttranslationally. The encoded protein catalyzes the synthesis and degradation of ceramide into sphingosine and fatty acid. Mutations in this gene have been associated with a lysosomal storage disorder known as Farber disease. Multiple transcript variants encoding several distinct isoforms have been identified for this gene. [provided by RefSeq, Jul 2008] (NCBI Entrez Gene Database, 427)

Genes (6):
- AKT2 (AKT serine/threonine kinase 2)
- ASAH1 (N-acylsphingosine amidohydrolase 1)
- CHKA (choline kinase alpha)
- CREB1 (cAMP responsive element binding protein 1)
- NR5A1 (nuclear receptor subfamily 5 group A member 1)
- SF1 (splicing factor 1)
